Phenotype: Bacterial cellulitis
Species: Homo sapiens
Database: Human Phenotype Ontology gene annotations
Description: A cellulitis caused by bacterial infection of the dermis and subcutaneous tissue, with common causative organisms including Streptococcus pyogenes and Staphylococcus aureus.
Identifier: HP:5210231
Synonyms: Recurrent cellulitis; Unusual bacterial cellulitis
Parent terms: is a Unusual bacterial skin infection

Genes with this phenotype in their diseases (1):
- IKBKG (inhibitor of nuclear factor kappa B kinase regulatory subunit gamma): ectodermal dysplasia and immunodeficiency 1 (OMIM:300291, 1/1)
